# multi-organism process

Organism: Homo sapiens
Source: Harmonizome dataset GO Biological Process Annotations 2015
Set type: biological process

A biological process which involves another organism of the same or different species. (Gene Ontology, GO_0051704)

Genes (1452):
AAAS, ABAT, ABCC5, ABCC9, ABCE1, ABCF3, ACE2, ACKR3, ACOT8, ACP5, ACR, ACTA2, ACY3, ADAM17, ADAMTS4, ADAMTS5, ADAR, ADARB1, ADCYAP1, ADH7, ADIPOR2, ADM, ADRA2A, ADRA2B, ADRA2C,
AGL, AGRN, AGT, ALB, ALDOA, ALDOB, ALDOC, ALYREF, AMBP, AMY2A, ANKRD17, ANPEP, ANTXR1, ANTXR2, ANXA3, ANXA7, AP1B1, AP1G1, AP1G2, AP1M1, AP1M2, AP1S1, AP1S2, AP1S3, AP2A1,
AP2A2, AP2B1, AP2M1, AP2S1, APCS, APLP2, APOA2, APOB, APOBEC1, APOBEC3B, APOBEC3C, APOBEC3F, APOBEC3G, APOBEC3H, APOE, APOL1, APP, AQP1, AQP2, AQP4, ARF1, ARSB, ATF7, ATF7IP, ATG16L1,
ATG16L2, ATG5, ATG7, ATP6V0A1, ATP6V0A2, ATP6V0A4, ATP6V0B, ATP6V0C, ATP6V0D1, ATP6V0D2, ATP6V0E1, ATP6V0E2, ATP6V1A, ATP6V1B1, ATP6V1B2, ATP6V1C1, ATP6V1C2, ATP6V1D, ATP6V1E1, ATP6V1E2, ATP6V1F, ATP6V1G1, ATP6V1G2, ATP6V1G3, ATP6V1H,
AVP, AVPR1A, AXL, AZU1, B2M, B3GALT6, B3GAT1, B3GAT2, B3GAT3, B3GNT1, B3GNT2, B3GNT3, B3GNT4, B3GNT7, B4GALT1, B4GALT2, B4GALT3, B4GALT4, B4GALT5, B4GALT6, B4GALT7, BAD, BAIAP2, BAIAP2L1, BAK1,
BANF1, BATF, BATF2, BATF3, BAX, BCAN, BCL10, BCL2, BCL2L1, BCL2L11, BCL3, BECN1, BGN, BICD1, BIN1, BNIP3, BNIP3L, BPI, BPIFA1, BPIFA2, BRD4, BST2, BTBD17, BTRC, BUB1,
BYSL, C1QBP, C5AR1, C9, CAD, CALCOCO2, CAMLG, CAMP, CARD9, CARM1, CASP8, CAV1, CAV2, CBX5, CCDC86, CCL1, CCL11, CCL19, CCL2, CCL20, CCL22, CCL3, CCL5, CCL8, CCNH,
CCNK, CCNT1, CCNT2, CCR2, CCR3, CCR4, CCR5, CCT5, CD160, CD1D, CD200R1, CD207, CD209, CD247, CD28, CD36, CD37, CD38, CD4, CD40, CD44, CD46, CD47, CD55, CD80,
CD81, CD86, CD8A, CD8B, CD9, CD93, CDC25C, CDK13, CDK6, CDK7, CDK9, CEBPA, CEBPE, CENPA, CENPU, CFL1, CFLAR, CFP, CGAS, CHD1, CHGA, CHIA, CHIT1, CHMP1B, CHMP2A,
CHMP2B, CHMP4A, CHMP4B, CHMP4C, CHMP5, CHMP6, CHMP7, CHP1, CHPF, CHPF2, CHRM2, CHRNB2, CHST1, CHST11, CHST12, CHST13, CHST14, CHST15, CHST2, CHST3, CHST5, CHST6, CHST7, CHST9, CHSY1,
CHSY3, CHUK, CLDN1, CLDN4, CLDN6, CLDN9, CLEC4M, CLEC5A, CLEC6A, CLEC7A, CLIC5, CLN8, CLU, CNTFR, CNTNAP2, COCH, COL16A1, COMT, COPB1, COPS6, CORIN, COTL1, CPSF4, CRCP, CREB1,
CREB3, CREBBP, CREBRF, CREBZF, CRH, CRHBP, CRHR1, CRP, CRTC1, CRTC2, CRTC3, CSGALNACT1, CSGALNACT2, CSPG4, CSPG5, CST11, CTBP1, CTBP2, CTDP1, CTSG, CUL1, CUL2, CUL4A, CUL5, CUL7,
CX3CR1, CXADR, CXCL10, CXCL12, CXCL13, CXCL6, CXCL9, CXCR4, CXCR6, CYBA, CYBB, CYP11A1, CYP1A1, DACH1, DAG1, DAXX, DBH, DCAF1, DCD, DCLK1, DCN, DDB1, DDIT4, DDO, DDX1,
DDX11, DDX21, DDX39B, DDX3X, DDX41, DDX6, DDX60, DEFA3, DEFA4, DEFA5, DEFA6, DEFB1, DEFB108B, DEFB110, DEFB112, DEFB113, DEFB114, DEFB115, DEFB116, DEFB118, DEFB119, DEFB121, DEFB123, DEFB124, DEFB125,
DEFB126, DEFB127, DEFB128, DEFB129, DEFB131A, DEFB132, DEFB133, DEFB134, DEFB135, DEFB136, DEK, DERL1, DERL2, DHODH, DHX36, DHX58, DICER1, DLG1, DLG4, DMBT1, DMRTA1, DNAJC3, DNAJC9, DOCK2, DPP4,
DRD1, DRD3, DRD4, DRD5, DROSHA, DSE, DSEL, DUOX2, DVL1, DYNC1I2, DYNC1LI1, DYNLL1, DYNLT1, E4F1, EDDM3A, EEF1G, EEF2, EFNB2, EFNB3, EIF2AK2, EIF4A1, EIF4A2, EIF4E, EIF4EBP2, EIF4G1,
EIF4G3, EIF4H, ELANE, ELL, ELMO1, ELMOD2, ELOA, ELOB, ELOC, ENDOU, ENO1, ENO2, ENO3, EP300, EPHA2, EPN1, EPS15, EPX, EPYC, ERAP1, ERCC2, ERCC3, ETS1, EXOSC4, EXOSC5,
EXT1, EXT2, F11R, F2RL1, FADD, FAM111A, FBLN1, FBP1, FBP2, FBXL2, FBXW7, FCER1G, FCGR2B, FCN2, FCN3, FDPS, FGA, FGB, FGR, FKBP8, FMOD, FOS, FOSB, FOSL1, FOSL2,
FOXP3, FSHB, FUCA2, FUOM, FURIN, FYN, G6PC1, G6PC2, G6PC3, G6PD, GADD45GIP1, GALE, GALK1, GALNS, GALP, GALT, GAPDH, GAPDHS, GAS6, GATA3, GBE1, GBF1, GBP1, GBP2, GBP3,
GBP6, GCK, GCKR, GCNT4, GFI1, GIP, GLB1, GLCE, GLS, GNAQ, GNB1L, GNLY, GNRH1, GNS, GOT1, GOT2, GPAM, GPC1, GPC2, GPC3, GPC4, GPC5, GPC6, GPI, GPR15LG,
GPX1, GPX2, GRB2, GRID1, GRIN1, GRIN2B, GRK2, GTF2A1, GTF2A2, GTF2B, GTF2E1, GTF2E2, GTF2F1, GTF2F2, GTF2H1, GTF2H3, GTF2H4, GUCY1A1, GUSB, GXYLT1, GYG1, GYG2, GYPA, GYS1, GYS2,
H2BC11, H2BC12, H2BC21, HAMP, HAND2, HAS1, HAS3, HAVCR1, HBEGF, HCFC1, HCFC2, HCK, HDAC1, HELT, HERC5, HEXA, HEXB, HFE, HGSNAT, HIPK2, HK1, HK2, HK3, HLA-E, HMGA1,
HMGA2, HMMR, HNRNPA1, HNRNPK, HNRNPUL1, HP, HPGD, HPN, HPSE, HPSE2, HPX, HRAS, HRG, HS2ST1, HS3ST1, HS3ST2, HS3ST3A1, HS3ST3B1, HS3ST5, HS6ST1, HS6ST2, HSD11B2, HSP90AB1, HSPA8, HSPB1,
HSPD1, HSPG2, HTATIP2, HTATSF1, HTN1, HTN3, HTT, HYAL1, HYAL2, HYAL3, ICAM1, IDE, IDO1, IDS, IDUA, IER3, IFI16, IFI44, IFI44L, IFIH1, IFIT1, IFIT2, IFIT3, IFIT5, IFITM1,
IFITM2, IFITM3, IFNA10, IFNA14, IFNA16, IFNA17, IFNA2, IFNA21, IFNA4, IFNA5, IFNA6, IFNA7, IFNA8, IFNAR1, IFNAR2, IFNB1, IFNE, IFNG, IFNGR1, IFNGR2, IFNK, IFNL1, IFNL2, IFNL3, IFNL4,
IFNLR1, IFNW1, IGF2, IGFBP2, IKBKB, IKBKG, IL10, IL10RB, IL12A, IL12B, IL16, IL1RN, IL22RA1, IL23A, IL23R, IL25, IL27, IL27RA, IL2RB, IL2RG, IL36RN, IL4, IL4R, IL6, IL6R,
IL6ST, ILF3, INPP5K, INSL4, INSR, IPO5, IPO7, IRAK3, IRF1, IRF3, IRF4, IRF5, IRF7, IRF8, IRF9, ISG15, ISG20, IST1, ITCH, ITGA2, ITGA5, ITGAV, ITGB1, ITGB3, ITGB6,
ITGB7, ITLN1, IVNS1ABP, JAGN1, JCHAIN, JUN, KARS1, KAT2A, KAT2B, KAT5, KCNJ8, KCTD5, KDM4A, KDR, KERA, KHK, KIN, KIRREL3, KLC1, KPNA1, KPNA2, KPNA3, KPNB1, KRAS, KRT18,
KRT19, KRT7, KRT8, LALBA, LAMP1, LAMTOR5, LBP, LCK, LCN2, LCT, LDLR, LEAP2, LEF1, LEP, LIG4, LILRB1, LMBRD1, LNPEP, LOC102724334, LPO, LRRC15, LRSAM1, LSM14A, LTA, LTBR,
LTF, LUM, LYN, LYST, LYVE1, LYZ, MAFF, MAGI3, MALT1, MAP2K1, MAP2K2, MAP2K3, MAP2K4, MAP2K6, MAP2K7, MAP3K5, MAPK1, MAPK3, MAPK8IP2, MAVS, MBD2, MBL2, MDFIC, MDH1, MDH2,
MDM2, MECOM, MECP2, MEF2C, MFGE8, MGAM, MICA, MICB, MITD1, MKKS, MMP1, MMP7, MNAT1, MPDZ, MPO, MR1, MRE11, MSH6, MSS51, MST1R, MTNR1A, MUC5B, MVB12A, MVB12B, MX1,
MX2, MYD88, MYO1F, NAGLU, NAMPT, NCAN, NCBP1, NCBP2, NCF1, NCF2, NCF4, NCK1, NCOA1, NDST1, NDST2, NECTIN1, NECTIN2, NECTIN4, NEDD4, NEDD4L, NELFA, NELFB, NELFCD, NELFE, NFIA,
NFKBIA, NFX1, NHLH2, NHLRC1, NLGN3, NLGN4X, NLGN4Y, NLRC4, NLRC5, NLRP1, NLRP10, NLRP3, NLRP6, NLRX1, NMT1, NMT2, NOD1, NOD2, NOS1, NOS2, NOS3, NOTCH2, NPAS1, NPAS3, NPC1,
NPC2, NPM1, NPPA, NR2E1, NR3C1, NRK, NRXN1, NRXN2, NRXN3, NTRK3, NUP107, NUP133, NUP153, NUP155, NUP160, NUP188, NUP205, NUP210, NUP214, NUP35, NUP37, NUP42, NUP43, NUP50, NUP54,
NUP58, NUP62, NUP85, NUP88, NUP93, NUP98, NXF1, OAS1, OAS2, OAS3, OASL, ODC1, OGN, OMD, OPRK1, OPTN, OR2H2, OVGP1, OXT, OXTR, P2RX1, P2RX7, PAAF1, PABPN1, PACS1,
PACS2, PAK2, PAPPA, PAPSS1, PAPSS2, PARD6A, PARG, PC, PCBP2, PCK1, PCK2, PCSK5, PDCD6IP, PDCL3, PDGFRA, PDZD8, PELI3, PENK, PEX13, PFKFB1, PFKFB2, PFKFB3, PFKFB4, PFKL, PFKM,
PFKP, PGAM1, PGAM2, PGD, PGF, PGK1, PGLS, PGLYRP1, PGLYRP2, PGLYRP3, PGLYRP4, PGM1, PGM2, PHF21A, PHKA1, PHKA2, PHKB, PHKG1, PHKG2, PI3, PIK3R1, PILRA, PIM2, PKLR, PKM,
PLA2G1B, PLA2G2A, PLA2G4C, PLAC8, PLCG1, PLD1, PLSCR1, PMAIP1, PML, POLA1, POLR2A, POLR2B, POLR2C, POLR2D, POLR2E, POLR2F, POLR2G, POLR2H, POLR2I, POLR2J, POLR2K, POLR2L, POLR3A, POLR3B, POLR3C,
POLR3D, POLR3F, POLR3G, POLR3H, POLR3K, POM121, POU2F3, POU4F1, PPBP, PPIA, PPIB, PPID, PPM1D, PPP1R1B, PPP1R3C, PPP2R5D, PPP3CB, PRELP, PRF1, PRG2, PRKACA, PRKACB, PRKACG, PRKCD, PRKN,
PRKRA, PRL, PRLHR, PRMT6, PRPS1, PSG1, PSG11, PSG2, PSG3, PSG4, PSG5, PSG6, PSG7, PSG9, PSIP1, PSMA1, PSMA2, PSMA3, PSMA4, PSMA5, PSMA6, PSMA7, PSMA8, PSMB1, PSMB10,
PSMB11, PSMB2, PSMB3, PSMB4, PSMB5, PSMB6, PSMB7, PSMB8, PSMB9, PSMC1, PSMC2, PSMC3, PSMC4, PSMC5, PSMC6, PSMD1, PSMD10, PSMD11, PSMD12, PSMD13, PSMD14, PSMD2, PSMD3, PSMD4, PSMD5,
PSMD6, PSMD7, PSMD8, PSMD9, PSME1, PSME2, PSME3, PSME4, PSMF1, PTEN, PTGFR, PTHLH, PTPRC, PTX3, PVR, PYCARD, PYGB, PYGL, PYGM, RAB11FIP4, RAB1A, RAB1B, RAB43, RAB7A, RAC1,
RACK1, RAD23A, RAD50, RAE1, RALA, RAMP2, RAN, RANBP1, RANBP2, RARA, RB1, RBCK1, RBL1, RBM15, RBM15B, RBPJ, RBX1, RCC1, RCOR1, REG3G, RELA, REST, RHOA, RHOXF1, RIGI,
RIPK2, RLN1, RLN2, RNASE3, RNASE7, RNASEL, RNF216, RNF5, RNGTT, RNMT, ROMO1, RPE, RPIA, RPL10, RPL10A, RPL11, RPL12, RPL13, RPL13A, RPL14, RPL15, RPL18, RPL18A, RPL19, RPL21,
RPL22, RPL23, RPL23A, RPL24, RPL26, RPL26L1, RPL27, RPL27A, RPL28, RPL29, RPL3, RPL30, RPL31, RPL32, RPL34, RPL35, RPL35A, RPL36, RPL36A, RPL37, RPL37A, RPL38, RPL39, RPL3L, RPL4,
RPL41, RPL5, RPL6, RPL7, RPL7A, RPL8, RPL9, RPLP0, RPLP1, RPLP2, RPS10, RPS11, RPS12, RPS13, RPS14, RPS15, RPS15A, RPS16, RPS17, RPS18, RPS19, RPS2, RPS20, RPS21, RPS23,
RPS24, RPS25, RPS27, RPS27A, RPS28, RPS29, RPS3, RPS3A, RPS4X, RPS4Y1, RPS5, RPS6, RPS7, RPS8, RPS9, RPSA, RRAGA, RSAD2, RTN3, RTRAF, RXRA, S100A12, S100A14, S100A7, S100A8,
S100A9, SAMHD1, SATB1, SCARB1, SCGB1A1, SCRIB, SDC1, SDC2, SDC3, SDC4, SEH1L, SELENOP, SELP, SEMG1, SEMG2, SEPTIN6, SERPINB3, SERPINB9, SERPINE1, SF3B2, SFTPD, SGSH, SGTA, SHANK1, SHANK2,
SHANK3, SI, SIRT1, SIVA1, SKP1, SLAMF1, SLAMF8, SLC11A1, SLC1A5, SLC20A2, SLC22A5, SLC25A1, SLC25A10, SLC25A11, SLC25A12, SLC25A13, SLC25A4, SLC25A5, SLC25A6, SLC26A1, SLC26A2, SLC2A1, SLC2A2, SLC2A3, SLC2A4,
SLC2A5, SLC35B2, SLC35B3, SLC35D2, SLC37A4, SLC52A1, SLC52A2, SLC5A1, SLC6A4, SLC9A1, SLFN11, SMAD3, SMARCA4, SMARCB1, SMCP, SNAP25, SNAPIN, SNCG, SND1, SNW1, SNX3, SP1, SP100, SP110, SPACA3,
SPEN, SPHK1, SPON2, SRC, SRCAP, SRPK1, SSC5D, SSRP1, ST3GAL1, ST3GAL2, ST3GAL3, ST3GAL4, ST3GAL6, STAB1, STAB2, STAT1, STAT2, STAT3, STAT5A, STAT5B, STING1, STMN1, STS, STX1A, STX1B,
SULT1E1, SUPT16H, SUPT4H1, SUPT5H, SUPT6H, SUV39H1, SV2A, SV2B, SV2C, SYK, SYNCRIP, SYT1, SYT2, TAAR5, TAC1, TAC3, TACR1, TAF1, TAF10, TAF11, TAF12, TAF13, TAF1L, TAF2, TAF3,
TAF4, TAF4B, TAF5, TAF6, TAF9, TAF9B, TALDO1, TAP1, TAP2, TARDBP, TBC1D20, TBK1, TBP, TBX1, TBX21, TBXT, TCEA1, TCIRG1, TCP1, TEAD3, TFAP4, TFCP2L1, TFRC, TGFB1, TGFB3,
TH, THBD, THOC1, THOC2, THOC3, THOC5, THOC6, THOC7, THRA, THRB, TICAM1, TIRAP, TKT, TLR2, TLR3, TLR4, TLR5, TLR6, TLR7, TLR8, TLR9, TMEM181, TMEM250, TMF1, TNF,
TNFAIP8, TNFRSF14, TNFRSF1A, TNFSF4, TNFSF8, TNIP1, TNP1, TNP2, TNPO1, TOP1, TP53, TPI1, TPR, TPT1, TRAM1, TREH, TREM1, TRIM11, TRIM22, TRIM23, TRIM25, TRIM5, TRIM56, TRMO, TSG101,
TSPAN32, TSPAN7, TUSC2, TYMS, UBA52, UBB, UBC, UBE2I, UBE2Q1, UBE3A, UBN1, UBP1, UBR3, UBR4, UCKL1, UCN, UCP2, UGP2, ULBP3, UMPS, UNC13D, UNC93B1, UNG, UPRT, URI1,
USP6NL, USP7, UST, UVRAG, VAC14, VAMP1, VAMP2, VAMP8, VAPA, VAPB, VCAM1, VCAN, VCP, VDAC1, VGF, VIL1, VIM, VPS13A, VPS16, VPS18, VPS28, VPS37A, VPS37B, VPS37C, VPS37D,
VPS4A, VPS4B, VRK2, VTA1, VTCN1, WAPL, WASL, WDR48, WFDC12, WIPF1, WWP1, WWP2, XCL1, XPO1, XPR1, XRCC4, XRCC5, XRCC6, YJU2B, YTHDC2, YWHAE, ZC3H7B, ZC3HAV1, ZMYND11, ZNF175,
ZNF639, ZYX

Link: http://amigo.geneontology.org/amigo/term/GO:0051704
